Organism: Homo sapiens
Source: Harmonizome dataset GO Molecular Function Annotations 2025
Set type: molecular function
Association: gene-molecular function associations from curated gene annotations
Measurement: association by literature curation

Genes (10):
SLC25A38, SLC32A1, SLC36A1, SLC36A2, SLC36A3, SLC38A1, SLC38A5, SLC6A5, SLC6A9, SLC7A8

Gene set: glycine transmembrane transporter activity
Catalysis of the transfer of glycine from one side of a membrane to the other. Glycine is aminoethanoic acid. (Gene Ontology, GO_0015187)
Link: http://amigo.geneontology.org/amigo/term/GO:0015187
